vestibular reflex (GO:0060005)
Mus musculus, miEAA, GO Annotations indirect mature

microRNAs (2):
- mmu-miR-466l-3p
- mmu-miR-758-3p
